Organism: Homo sapiens
Source: Harmonizome dataset GO Biological Process Annotations 2023
Set type: biological process
Association: gene-biological process associations from curated gene annotations
Measurement: association by literature curation

Genes (22):
UGT1A10, FMO5, ABCA2, GUCY2C, TTC39B, RORA, ACADL, DGKQ, RORC, UGT1A8, ACADVL, GNB3, APOE, ASAH1, ARV1, STUB1, PANK2, NR5A1, ABCG1, EPHX2, ABCB11, NR1H4

Set: regulation of steroid metabolic process
Any process that modulates the frequency, rate or extent of the chemical reactions and pathways involving steroids. (Gene Ontology, GO_0019218)
Link: http://amigo.geneontology.org/amigo/term/GO_0019218
